GO term: positive regulation of necroptotic process
Species: Rattus norvegicus
Database: Gene Ontology annotations
Description: Any process that increases the rate, frequency or extent of a necroptotic process, a necrotic cell death process that results from the activation of endogenous cellular processes, such as signaling involving death domain receptors or Toll-like receptors.
Identifier: GO:0060545
Parent terms: is a regulation of necroptotic process; is a positive regulation of programmed necrotic cell death
Regulates: positively regulates necroptotic process
Aspect: biological process
Evidence codes: IBA biological aspect of ancestor; IDA direct assay; IEA electronic annotation; IMP mutant phenotype; ISO sequence orthology; ISS sequence or structural similarity

Genes annotated directly (11):
- Aifm1 (apoptosis inducing factor, mitochondria associated 1): involved in, ISS; ISO
- Casp6 (caspase 6): involved in, ISS; ISO
- Gzmb (granzyme B): involved in, IMP PMID:19895873
- LOC102553861 (granzyme-like protein 1-like): involved in, IMP PMID:19895873
- Mir103a1 (microRNA 103a-1): involved in, IDA (part of cellular response to hydrogen peroxide; occurs in cardiac muscle cell) PMID:26038570
- Mir103a2 (microRNA 103a-2): involved in, IDA (part of cellular response to hydrogen peroxide; occurs in cardiac muscle cell) PMID:26038570
- Mir107 (microRNA 107): involved in, IDA (part of cellular response to hydrogen peroxide; occurs in cardiac muscle cell) PMID:26038570
- Parp1 (poly (ADP-ribose) polymerase 1): involved in, ISS; ISO
- Ripk1 (receptor interacting serine/threonine kinase 1): involved in, IMP PMID:22372834; IMP PMID:23386613; IEA; ISO
- Ripk3 (receptor-interacting serine-threonine kinase 3): involved in, ISS; IEA; ISO
- Zbp1 (Z-DNA binding protein 1): involved in, IBA; IEA
